HPO Gene-Disease Associations
Organism: Homo sapiens
Source: Harmonizome
Phenotype-causing gene mutations of human phenotypes from disease knowledgebases

ABCC9, GNPTAB, PCNT, ZSWIM6 (large sella turcica; An abnormal enlargement of the sella turcica. (Human Phenotype Ontology, HP_0002690))
CD96, CHD7, MPST, PKHD1, SEMA3E (hypoplasia of the ear cartilage)
FAT4 (pulmonary lymphangiectasia; Abnormal dilatation of the pulmonary lymphatic vessels. Lymphatic fluid in the lung is derived from normal leakage of fluid out of the blood capillaries in the lung. In pulmonary lymphangiectasia, the pulmonary lymphatics are not properly connected and become dilated with fluid. (Human Phenotype Ontology, HP_0006521))
CDAN1, SEC23B (endopolyploidy on chromosome studies of bone marrow; An increase in the number of chromosome sets per cell in bone marrow cells. (Human Phenotype Ontology, HP_0003352))
GATM (abnormality of creatine metabolism; An anomaly of the concentration or homeostasis of creatine. Creatine is a derivative of glycine having methyl and amidino groups attached to the nitrogen. Creatine is naturally produced from amino acids, primarily in liver and kidney, and acts as an energy source for cells, primarly for muscle cells. (Human Phenotype Ontology, HP_0012113))
MID1 (posterior pharyngeal cleft)
KIF22 (slender proximal phalanx of finger; Reduced diameter of the proximal phalanx of finger. (Human Phenotype Ontology, HP_0012297))
SLC9A6 (loss of ability to walk in first decade)
FLNA, SH3PXD2B (anterior concavity of thoracic vertebrae)
RUNX2 (multiple small vertebral fractures)
ATXN1, FXN, HSPB8, TRPV4 (decreased amplitude of sensory action potentials; A reduction in the amplitude of sensory nerve action potential. This feature is measured by nerve conduction studies. (Human Phenotype Ontology, HP_0007078))
ATXN1, SETX (abnormality of the dorsal column of the spinal cord; An abnormality of the dorsal columns, i.e., of the dorsal portion of the gray substance of the spinal cord. The dorsal column consists of the fasciculus gracilis and fasciculus cuneatus and itself is part of the dorsal funiculus. (Human Phenotype Ontology, HP_0011397))
ATP7A (carotid artery tortuosity; Abnormal tortuous (i.e., twisted) form of the carotid arteries. (Human Phenotype Ontology, HP_0005302))
SLC6A8 (underfolded superior helices; A condition in which the superior portion of the helix is folded over to a lesser degree than normal. (Human Phenotype Ontology, HP_0008583))
L1CAM (aplasia/hypoplasia involving the corticospinal tracts)
ITGB3 (post-transfusion thrombocytopenia; Sudden onset of thrombocytopenia (reduced platelet count) within 5-10 days of the transfusion of blood products. The clinical presentation is post-transfusion purpura (PTP), wigth severe thrmbocytopenia, epistaxis, and hemorrhages. (Human Phenotype Ontology, HP_0004813))
F13A1, F13B, PTPN11 (reduced factor xiii activity; Decreased activity of coagulation factor XIII (also known as fibrin stabilizing factor). Activated Factor XIII cross-links fibrin polymers solidifying the clot. (Human Phenotype Ontology, HP_0008357))
NPR2 (lower thoracic kyphosis; Over curvature of the lower thoracic region, leading to a round back or if sever to a hump. (Human Phenotype Ontology, HP_0004633))
MOCS1, MOCS2 (increased urinary hypoxanthine; An increased level of hypoxanthine in the urine. (Human Phenotype Ontology, HP_0011814))
FKTN (hypoplasia of the pyramidal tract)
MUC1 (renal cortical atrophy; Atrophy of the cortex of the kidney. (Human Phenotype Ontology, HP_0002048))
ABCC8, KCNJ11, PDX1, ZFP57 (neonatal insulin-dependent diabetes mellitus)
PIGN (large fleshy ears)
KIT, SNAI2 (absent pigmentation of chest; Lack of skin pigmentation (coloring) of the chest. (Human Phenotype Ontology, HP_0040007))
OPN1SW (abnormal cone-mediated electroretinogram)
GDF5 (triangular shaped phalanges of the 3rd finger; Triangular shaped phalanges of the 3rd finger. A triangular or so called delta shaped phalanx is a typical result after a bracket epiphysis of the affected phalanx. (Human Phenotype Ontology, HP_0009446))
NOTCH3 (nonarteritic anterior ischemic optic neuropathy)
GSS (peripheral retinal pigmentation abnormalities)
BMPER (absent in utero ossification of vertebral bodies)
IKBKG (atrophic, patchy alopecia)
